Organism: Homo sapiens
Source: Harmonizome dataset Pathway Commons Protein-Protein Interactions
Set type: interacting protein
Association: protein-protein associations from low-throughput or high-throughput protein-protein interaction data
Measurement: association by data aggregation

Genes (24):
- HSP90AA1 (heat shock protein 90 alpha family class A member 1)
- FBXO6 (F-box protein 6)
- UBE2D2 (ubiquitin conjugating enzyme E2 D2)
- STIP1 (stress induced phosphoprotein 1)
- FBXW8 (F-box and WD repeat domain containing 8)
- EP300 (EP300 lysine acetyltransferase)
- MYB (MYB proto-oncogene, transcription factor)
- GCM1 (GCM transcription factor 1)
- CACYBP (calcyclin binding protein)
- BTG1 (BTG anti-proliferation factor 1)
- NUDCD2 (NudC domain containing 2)
- HSP90AB1 (heat shock protein 90 alpha family class B member 1)
- TAF1 (TATA-box binding protein associated factor 1)
- SKP1 (S-phase kinase associated protein 1)
- NUDC (nuclear distribution C, dynein complex regulator)
- FKBPL (FKBP prolyl isomerase like)
- HNF4A (hepatocyte nuclear factor 4 alpha)
- RACK1 (receptor for activated C kinase 1)
- REST (RE1 silencing transcription factor)
- CDC37 (cell division cycle 37, HSP90 cochaperone)
- CUL1 (cullin 1)
- RBX1 (ring-box 1)
- CDC34 (cell division cycle 34, ubiquitin conjugating enzyme)
- BTG2 (BTG anti-proliferation factor 2)

Set: FBXW2
F-box and WD repeat domain containing 2. F-box proteins are an expanding family of eukaryotic proteins characterized by an approximately 40 amino acid motif, the F box. Some F-box proteins have been shown to be critical for the ubiquitin-mediated degradation of cellular regulatory proteins. In fact, F-box proteins are one of the four subunits of ubiquitin protein ligases, called SCFs. SCF ligases bring ubiquitin conjugating enzymes to substrates that are specifically recruited by the different F-box proteins. Mammalian F-box proteins are classified into three groups based on the presence of either WD-40 repeats, leucine-rich repeats, or the presence or absence of other protein-protein interacting domains. This gene encodes the second identified member of the F-box gene family and contains multiple WD-40 repeats. [provided by RefSeq, Jul 2008] (NCBI Entrez Gene Database, 26190)
Link: http://www.ncbi.nlm.nih.gov/gene/26190
